Gene set: PMC3307061-onc2011301x21.xls-gene sets-Raouf Bip Vs DifBa Down
Species: Homo sapiens
Database: Enrichr library Rummagene signatures
Study: PMC3307061
Set type: gene sets mined from supplementary tables of open-access papers
Resource: https://rummagene.com/

Labelled down (119):
- KRT23 (keratin 23)
- PRNP (prion protein (Kanno blood group))
- IRF2BP2 (interferon regulatory factor 2 binding protein 2)
- CLPX (caseinolytic mitochondrial matrix peptidase chaperone subunit X)
- CCNI (cyclin I)
- BTN2A3P (butyrophilin subfamily 2 member A3, pseudogene)
- RAB40AL (RAB40A like)
- AP2B1 (adaptor related protein complex 2 subunit beta 1)
- RBMS2 (RNA binding motif single stranded interacting protein 2)
- SUMO2 (small ubiquitin like modifier 2)
- ESD (esterase D)
- SLC38A1 (solute carrier family 38 member 1)
- SF3B6 (splicing factor 3b subunit 6)
- ACTR6 (actin related protein 6)
- MLLT1 (MLLT1 super elongation complex subunit)
- SLC25A43 (solute carrier family 25 member 43)
- PICALM (phosphatidylinositol binding clathrin assembly protein)
- EPDR1 (ependymin related 1)
- ID4 (inhibitor of DNA binding 4)
- EBNA1BP2 (EBNA1 binding protein 2)
- SPPL2A (signal peptide peptidase like 2A)
- BTN2A2 (butyrophilin subfamily 2 member A2)
- GEMIN5 (gem nuclear organelle associated protein 5)
- AP1S1 (adaptor related protein complex 1 subunit sigma 1)
- GADD45A (growth arrest and DNA damage inducible alpha)
- STC1 (stanniocalcin 1)
- SLC44A1 (solute carrier family 44 member 1)
- POP1 (POP1 ribonuclease P/MRP subunit)
- CYB5B (cytochrome b5 type B)
- MKKS (MKKS centrosomal shuttling protein)
- UTP25 (UTP25 small subunit processome component)
- TECPR2 (tectonin beta-propeller repeat containing 2)
- SPON2 (spondin 2)
- ENTR1 (endosome associated trafficking regulator 1)
- ZNF146 (zinc finger protein 146)
- FBLN5 (fibulin 5)
- OLFML3 (olfactomedin like 3)
- PSTK (phosphoseryl-tRNA kinase)
- MRPL44 (mitochondrial ribosomal protein L44)
- DCN (decorin)
- ATP6V1H (ATPase H+ transporting V1 subunit H)
- KDM3B (lysine demethylase 3B)
- PPP4R3B (protein phosphatase 4 regulatory subunit 3B)
- RAP1A (RAP1A, member of RAS oncogene family)
- SRSF3 (serine and arginine rich splicing factor 3)
- ISG20L2 (interferon stimulated exonuclease gene 20 like 2)
- COPA (coat protein complex I subunit alpha)
- UBR3 (ubiquitin protein ligase E3 component n-recognin 3)
- SLC17A5 (solute carrier family 17 member 5)
- STAT3 (signal transducer and activator of transcription 3)
- LNX1 (ligand of numb-protein X 1)
- SPCS1 (signal peptidase complex subunit 1)
- COG7 (component of oligomeric golgi complex 7)
- RAB1A (RAB1A, member RAS oncogene family)
- RBM3 (RNA binding motif protein 3)
- ZFHX3 (zinc finger homeobox 3)
- TRAK1 (trafficking kinesin protein 1)
- MEST (mesoderm specific transcript)
- FYN (FYN proto-oncogene, Src family tyrosine kinase)
- LOX (lysyl oxidase)
- SLC23A2 (solute carrier family 23 member 2)
- CDC42SE2 (CDC42 small effector 2)
- SPIN1 (spindlin 1)
- SHROOM1 (shroom family member 1)
- CADM4 (cell adhesion molecule 4)
- ASCC3 (activating signal cointegrator 1 complex subunit 3)
- ATXN1 (ataxin 1)
- ARF4 (ARF GTPase 4)
- CRLF1 (cytokine receptor like factor 1)
- DNMT1 (DNA methyltransferase 1)
- CARMIL1 (capping protein regulator and myosin 1 linker 1)
- SELENOS (selenoprotein S)
- NOG (noggin)
- MATR3 (matrin 3)
- CNBP (CCHC-type zinc finger nucleic acid binding protein)
- MFSD1 (major facilitator superfamily domain containing 1)
- GBE1 (1,4-alpha-glucan branching enzyme 1)
- RAB40A (RAB40A, member RAS oncogene family)
- GTF2H5 (general transcription factor IIH subunit 5)
- TMEM14A (transmembrane protein 14A)
- NIPAL3 (NIPA like domain containing 3)
- PIGY (phosphatidylinositol glycan anchor biosynthesis class Y)
- SNX9 (sorting nexin 9)
- DSG3 (desmoglein 3)
- ARCN1 (archain 1 coat protein complex I subunit delta)
- CCDC12 (coiled-coil domain containing 12)
- TRA2A (transformer 2 alpha homolog)
- TMBIM4 (transmembrane BAX inhibitor motif containing 4)
- RAB5A (RAB5A, member RAS oncogene family)
- SEPTIN8 (septin 8)
- NOTCH1 (notch receptor 1)
- AOX1 (aldehyde oxidase 1)
- CXCL6 (C-X-C motif chemokine ligand 6)
- CLCF1 (cardiotrophin like cytokine factor 1)
- SDHC (succinate dehydrogenase complex subunit C)
- DNHD1 (dynein heavy chain domain 1)
- COL3A1 (collagen type III alpha 1 chain)
- BTN2A1 (butyrophilin subfamily 2 member A1)
- ZFP36L1 (ZFP36 like 1 zinc finger CCCH-type)
- TM9SF4 (transmembrane 9 superfamily member 4)
- FAM3C (FAM3 metabolism regulating signaling molecule C)
- NUDT9 (nudix hydrolase 9)
- SLC25A4 (solute carrier family 25 member 4)
- MTFR1 (mitochondrial fission regulator 1)
- RCBTB2 (RCC1 and BTB domain containing protein 2)
- TMEM61 (transmembrane protein 61)
- NCOA5 (nuclear receptor coactivator 5)
- RAB40B (RAB40B, member RAS oncogene family)
- COL6A1 (collagen type VI alpha 1 chain)
- ICMT (isoprenylcysteine carboxyl methyltransferase)
- SRSF7 (serine and arginine rich splicing factor 7)
- CD248 (CD248 molecule)
- RAB12 (RAB12, member RAS oncogene family)
- CAV1 (caveolin 1)
- NDUFA8 (NADH:ubiquinone oxidoreductase subunit A8)
- CXCL5 (C-X-C motif chemokine ligand 5)
- SPRED2 (sprouty related EVH1 domain containing 2)
- RPL30 (ribosomal protein L30)
- KLF11 (KLF transcription factor 11)
